Organism: Homo sapiens
Source: Gene Ontology annotations
Aspect: cellular component
Evidence codes: IBA biological aspect of ancestor

Genes annotated directly (3):
- RRP7A (ribosomal RNA processing 7 homolog A): part of, IBA
- RRP7BP (ribosomal RNA processing 7 homolog B, pseudogene): part of, IBA
- NOL6 (nucleolar protein 6): part of, IBA

GO term: UTP-C complex
A protein complex that forms a subcomplex of the 90S preribosome. In S. cerevisiae, it is composed of Rrp7p, Utp22p, Ckb1p, Cka1p, Ckb2p and Cka2p.
Identifier: GO:0034456
Synonyms: Rrp7p-containing subcomplex of 90S preribosome
Parent terms: is a nuclear protein-containing complex; part of nucleolus; part of 90S preribosome
